# ICD10:M05

Organism: Homo sapiens
Source: DISEASES (Jensen lab), knowledge channel; confidence from 1 to 5

Genes annotated directly (3):
- SAA1 (serum amyloid A1): confidence 4, AmyCo
- SAA2 (serum amyloid A2): confidence 4, AmyCo
- TTR (transthyretin): confidence 3, AmyCo

Genes annotated directly: confidence 5, MedlinePlus (28):
ANKRD55, CCN6, CD247, CTLA4, FAS, HLA-A, HLA-B, HLA-DPB1, HLA-DQA1, HLA-DQB1, HLA-DRB1, HLA-G, IL2RA, IL2RB, IL6, LACC1, MIF, PTPN2, PTPN22, RUNX1, SLC11A1, STAT4, TNF, TNFAIP3, TRAF1,
TYK2, UBE2L3, ZFP36L1
